Organism: Danio rerio
Source: Gene Ontology annotations
Aspect: biological process
Evidence codes: IBA biological aspect of ancestor

Genes annotated directly (1):
- zgc:153759 (zgc:153759): involved in, IBA

GO term: negative regulation of alpha-beta T cell proliferation
Any process that stops, prevents, or reduces the frequency, rate or extent of alpha-beta T cell proliferation.
Identifier: GO:0046642
Synonyms: down regulation of alpha-beta T cell proliferation; down-regulation of alpha-beta T cell proliferation; downregulation of alpha-beta T cell proliferation; negative regulation of alpha-beta T lymphocyte proliferation; negative regulation of alpha-beta T-cell proliferation; negative regulation of alpha-beta T-lymphocyte proliferation
Parent terms: is a negative regulation of T cell proliferation; is a negative regulation of alpha-beta T cell activation; is a regulation of alpha-beta T cell proliferation
Regulates: negatively regulates alpha-beta T cell proliferation
